Disease: developmental and epileptic encephalopathy 104
Species: Homo sapiens
Database: GenCC gene-disease validity submissions
Identifier: MONDO:0031021

Genes (1):
- ATP6V0A1 (ATPase H+ transporting V0 subunit a1): strong (autosomal dominant, Ambry Genetics); strong (autosomal dominant, Labcorp Genetics (formerly Invitae)) PMID:33833240 PMID:34909687; definitive (autosomal dominant, G2P) PMID:28135719 PMID:30842224
